# regulation of stem cell differentiation

Organism: Homo sapiens
Source: Harmonizome dataset GO Biological Process Annotations 2015
Set type: biological process

Any process that modulates the frequency, rate or extent of stem cell differentiation. (Gene Ontology, GO_2000736)

Genes (98):
- SDHAF2 (succinate dehydrogenase complex assembly factor 2)
- TGFB2 (transforming growth factor beta 2)
- GCNT2 (glucosaminyl (N-acetyl) transferase 2 (I blood group))
- SOX9 (SRY-box transcription factor 9)
- CNOT2 (CCR4-NOT transcription complex subunit 2)
- SAV1 (salvador family WW domain containing protein 1)
- PBLD (phenazine biosynthesis like protein domain containing)
- REST (RE1 silencing transcription factor)
- SERPINB3 (serpin family B member 3)
- FUZ (fuzzy planar cell polarity protein)
- TACSTD2 (tumor associated calcium signal transducer 2)
- DAB2 (DAB adaptor protein 2)
- RGCC (regulator of cell cycle)
- BAMBI (BMP and activin membrane bound inhibitor)
- POFUT2 (protein O-fucosyltransferase 2)
- EIF2AK2 (eukaryotic translation initiation factor 2 alpha kinase 2)
- DACT3 (dishevelled binding antagonist of beta catenin 3)
- BCL9L (BCL9 like)
- SOX5 (SRY-box transcription factor 5)
- EPB41L5 (erythrocyte membrane protein band 4.1 like 5)
- SMAD7 (SMAD family member 7)
- HNF1B (HNF1 homeobox B)
- FOXC1 (forkhead box C1)
- NKX2-1 (NK2 homeobox 1)
- HOXB4 (homeobox B4)
- ELL3 (elongation factor for RNA polymerase II 3)
- TGFBR3 (transforming growth factor beta receptor 3)
- SNAI1 (snail family transcriptional repressor 1)
- EPHA3 (EPH receptor A3)
- SP7 (Sp7 transcription factor)
- EFNA1 (ephrin A1)
- HES1 (hes family bHLH transcription factor 1)
- SFRP1 (secreted frizzled related protein 1)
- WWTR1 (WW domain containing transcription regulator 1)
- TWIST1 (twist family bHLH transcription factor 1)
- ELAVL1 (ELAV like RNA binding protein 1)
- GREM1 (gremlin 1, DAN family BMP antagonist)
- H1-8 (H1.8 linker histone)
- ZFP36L2 (ZFP36 like 2 zinc finger CCCH-type)
- N4BP2L2 (NEDD4 binding protein 2 like 2)
- SIX4 (SIX homeobox 4)
- HPN (hepsin)
- SMO (smoothened, frizzled class receptor)
- BMP7 (bone morphogenetic protein 7)
- LEF1 (lymphoid enhancer binding factor 1)
- TAL1 (TAL bHLH transcription factor 1, erythroid differentiation factor)
- NFYA (nuclear transcription factor Y subunit alpha)
- MSTN (myostatin)
- FOXA2 (forkhead box A2)
- COL1A1 (collagen type I alpha 1 chain)
- GATA4 (GATA binding protein 4)
- SMAD2 (SMAD family member 2)
- NKX2-5 (NK2 homeobox 5)
- TGFB3 (transforming growth factor beta 3)
- CNOT3 (CCR4-NOT transcription complex subunit 3)
- GSK3B (glycogen synthase kinase 3 beta)
- TCF7L1 (transcription factor 7 like 1)
- PPP2CA (protein phosphatase 2 catalytic subunit alpha)
- NOTCH1 (notch receptor 1)
- TGFB1I1 (transforming growth factor beta 1 induced transcript 1)
- WNT3A (Wnt family member 3A)
- VASN (vasorin)
- TGFBR1 (transforming growth factor beta receptor 1)
- OLFM1 (olfactomedin 1)
- STRAP (serine/threonine kinase receptor associated protein)
- YAP1 (Yes1 associated transcriptional regulator)
- CRB2 (crumbs cell polarity complex component 2)
- PAX8 (paired box 8)
- OVOL2 (ovo like zinc finger 2)
- PDGFRA (platelet derived growth factor receptor alpha)
- TGFB1 (transforming growth factor beta 1)
- SOX6 (SRY-box transcription factor 6)
- GLIPR2 (GLI pathogenesis related 2)
- SMAD4 (SMAD family member 4)
- LDLRAD4 (low density lipoprotein receptor class A domain containing 4)
- JAG1 (jagged canonical Notch ligand 1)
- GATA6 (GATA binding protein 6)
- NODAL (nodal growth differentiation factor)
- BMP5 (bone morphogenetic protein 5)
- PRICKLE1 (prickle planar cell polarity protein 1)
- FOXA1 (forkhead box A1)
- VSIR (V-set immunoregulatory receptor)
- BMP2 (bone morphogenetic protein 2)
- SMAD3 (SMAD family member 3)
- HMGA2 (high mobility group AT-hook 2)
- CNOT1 (CCR4-NOT transcription complex subunit 1)
- DAB2IP (DAB2 interacting protein)
- SFRP2 (secreted frizzled related protein 2)
- HES5 (hes family bHLH transcription factor 5)
- AXIN2 (axin 2)
- EZH2 (enhancer of zeste 2 polycomb repressive complex 2 subunit)
- TBX5 (T-box transcription factor 5)
- CTNNB1 (catenin beta 1)
- LTBP3 (latent transforming growth factor beta binding protein 3)
- MAD2L2 (mitotic arrest deficient 2 like 2)
- TEAD3 (TEA domain transcription factor 3)
- ZNF703 (zinc finger protein 703)
- PAX2 (paired box 2)

Link: http://amigo.geneontology.org/amigo/term/GO:2000736
